Organism: Xenopus tropicalis
Source: Alliance of Genome Resources disease annotations
Evidence codes: IEA electronic annotation

Associated genes (1):
- dsc3 (desmocollin 3): implicated via orthology, IEA based on DSC2 (Hsa)

Disease: arrhythmogenic right ventricular dysplasia 11
An arrhythmogenic right ventricular dysplasia that has material basis in heterozygous mutation in the desmocollin-2 gene (DSC2) on chromosome 18q.
Identifier: DOID:0110082
Synonyms: ARRHYTHMOGENIC RIGHT VENTRICULAR CARDIOMYOPATHY, TYPE 11; ARVC11; ARVD11; familial arrhythmogenic right ventricular dysplasia 11; familial arrhythmogenic right ventricular dysplasia 11, and mild palmoplantar keratoderma with or without woolly hair; familial arrhythmogenic right ventricular dysplasia 11, with mild palmoplantar keratoderma and woolly hair
Parent terms: is a arrhythmogenic right ventricular cardiomyopathy
